Compounds and their targets, Probes & Drugs
Organism: Homo sapiens
Each line gives the genes, then the name.

DRD1 (cellular pActivity 7.92) -> PD133413
DRD1 (cellular pActivity 8.0) -> PD133412
DRD1 (cellular pActivity 8.62); DRD5 (cellular pActivity 8.36) -> PD166160
DRD1 (cellular pActivity 9.52) -> PD133420
DRD1 (partial agonist; biochemical pActivity 8.07; drug target) -> Tavapadon
DRD2 -> PD133181
DRD2 -> PD133205
DRD2 -> PD133209
DRD2 -> PD133210
DRD2 -> PD133215
DRD2 -> PD133217
DRD2 -> PD133218
DRD2 -> PD133222
DRD2 -> PD133226
DRD2 -> PD133230
DRD2 -> PD133233
DRD2 -> PD133235
DRD2 -> PD133237
DRD2 -> PD133305
DRD2 -> PD133307
DRD2 -> PD133308
DRD2 -> PD133309
DRD2 -> PD133343
DRD2 -> PD133348
DRD2 -> PD133350
DRD2 -> PD133381
DRD2 -> PD133389
DRD2 -> PD133390
DRD2 -> PD133391
DRD2 -> PD133392
DRD2 -> PD133393
DRD2 -> PD133394
DRD2 -> PD133395
DRD2 -> PD133396
DRD2 -> PD133397
DRD2 -> PD133398
DRD2 -> PD133399
DRD2 -> PD133400
DRD2 -> PD133401
DRD2 -> PD133402
